Organism: Xenopus tropicalis
Source: Alliance of Genome Resources disease annotations
Evidence codes: IEA electronic annotation

Associated genes (1):
- c2 (complement C2): implicated via orthology, IEA based on C2 (Hsa)

Disease: complement component 2 deficiency
A complement deficiency that is characterized by recurrent bacterial infections, has material basis in autosomal recessive inheritance of mutation in the C2 gene.
Identifier: DOID:0060295
Synonyms: C2D; C2 DEFICIENCY
Parent terms: is a complement deficiency
